GO0010042 response to manganese ion
Homo sapiens, miEAA, miRWalk GO mature

microRNAs (37):
- hsa-let-7a-5p
- hsa-let-7b-5p
- hsa-let-7c-5p
- hsa-let-7d-5p
- hsa-miR-1-3p
- hsa-miR-100-5p
- hsa-miR-101-3p
- hsa-miR-122-5p
- hsa-miR-124-3p
- hsa-miR-126-3p
- hsa-miR-126-5p
- hsa-miR-128-3p
- hsa-miR-132-3p
- hsa-miR-137-3p
- hsa-miR-143-3p
- hsa-miR-16-5p
- hsa-miR-17-5p
- hsa-miR-181a-5p
- hsa-miR-1908-5p
- hsa-miR-218-5p
- hsa-miR-23a-3p
- hsa-miR-24-3p
- hsa-miR-26b-5p
- hsa-miR-296-3p
- hsa-miR-30a-5p
- hsa-miR-320a-3p
- hsa-miR-335-5p
- hsa-miR-34a-5p
- hsa-miR-373-3p
- hsa-miR-374b-5p
- hsa-miR-3934-5p
- hsa-miR-423-3p
- hsa-miR-484
- hsa-miR-652-3p
- hsa-miR-7-5p
- hsa-miR-744-5p
- hsa-miR-99a-5p
